# PLEKHO2

Organism: Homo sapiens
Source: Enrichr library BioPlex 2017
Set type: proteins that physically interact with the named protein or belong to its complex
Resource: http://bioplex.hms.harvard.edu/

Genes (14):
- CAPZA1 (capping actin protein of muscle Z-line subunit alpha 1)
- CAPZA2 (capping actin protein of muscle Z-line subunit alpha 2)
- CAPZB (capping actin protein of muscle Z-line subunit beta)
- CPAP (centrosome assembly and centriole elongation protein)
- FAAP100 (FA core complex associated protein 100)
- FAM184A (family with sequence similarity 184 member A)
- FLAD1 (flavin adenine dinucleotide synthetase 1)
- MAP3K6 (mitogen-activated protein kinase kinase kinase 6)
- PPP2R2D (protein phosphatase 2 regulatory subunit Bdelta)
- RNF20 (ring finger protein 20)
- TACC3 (transforming acidic coiled-coil containing protein 3)
- UBR2 (ubiquitin protein ligase E3 component n-recognin 2)
- VEZT (vezatin, adherens junctions transmembrane protein)
- ZMYM6 (zinc finger MYM-type containing 6)
